Organism: Homo sapiens
Source: Harmonizome dataset GO Molecular Function Annotations 2015
Set type: molecular function

Genes (7):
ADCY2, ADCY5, ADCYAP1R1, ADRB2, AKAP12, AKAP5, AKAP6

Set: adenylate cyclase binding
Interacting selectively and non-covalently with the enzyme adenylate cyclase. (Gene Ontology, GO_0008179)
Link: http://amigo.geneontology.org/amigo/term/GO:0008179
